Set: posterior neural plate
Species: Danio rerio
Database: FishEnrichr library Anatomy GeneRIF Predicted zscore
Set type: genes predicted for the term from their co-expression with genes already linked to it

Genes (51):
- alcamb (activated leukocyte cell adhesion molecule b)
- boc (BOC cell adhesion associated, oncogene regulated)
- cdh2 (cadherin 2, type 1, N-cadherin (neuronal))
- cdx4 (caudal type homeobox 4)
- cemip2 (cell migration inducing hyaluronidase 2)
- col4a6 (collagen, type IV, alpha 6)
- crabp2a (cellular retinoic acid binding protein 2, a)
- cyp26c1 (cytochrome P450 family 26 subfamily C member 1)
- dbx1b (developing brain homeobox 1b)
- dla (deltaA)
- dld (deltaD)
- epha4a (eph receptor A4a)
- fbn3 (fibrillin 3)
- fgf3 (fibroblast growth factor 3)
- fgfr1a (fibroblast growth factor receptor 1a)
- foxc1a (forkhead box C1a)
- frem1b (Fras1 related extracellular matrix 1b)
- gli1 (GLI family zinc finger 1)
- gli2a (GLI family zinc finger 2a)
- gli2b (GLI family zinc finger 2b)
- gpc4 (glypican 4)
- greb1 (growth regulating estrogen receptor binding 1)
- her8a (hairy-related 8a)
- hes3 (hes family bHLH transcription factor 3)
- hoxb1a (homeobox B1a)
- hoxd4a (homeobox D4a)
- isl2a (ISL LIM homeobox 2a)
- lama1 (laminin subunit alpha 1)
- lamb1a (laminin subunit beta 1a)
- meox1 (mesenchyme homeobox 1)
- msgn1 (mesogenin 1)
- neurog1 (neurogenin 1)
- nkx2.7 (NK2 transcription factor related 7)
- notch3 (notch receptor 3)
- nrarpa (NOTCH regulated ankyrin repeat protein a)
- olig4 (oligodendrocyte transcription factor 4)
- otx2a (orthodenticle homeobox 2a)
- ptch2 (patched 2)
- rax (retina and anterior neural fold homeobox)
- sae1 (SUMO1 activating enzyme subunit 1)
- sec31a (SEC31 homolog A, COPII coat complex component)
- selenon (selenoprotein N)
- smarca4a (SWI/SNF related BAF chromatin remodeling complex subunit ATPase 4a)
- smo (smoothened, frizzled class receptor)
- sox2 (SRY-box transcription factor 2)
- tfap2a (transcription factor AP-2 alpha)
- vangl2 (VANGL planar cell polarity protein 2)
- wnt5b (wingless-type MMTV integration site family, member 5b)
- wnt8-2 (protein Wnt-8a ORF2)
- yap1 (Yes1 associated transcriptional regulator)
- znf503 (zinc finger protein 503)
